Organism: Mus musculus
Source: TFLink, small- and large-scale evidence

Targets (1):
- Pou5f1 (POU domain, class 5, transcription factor 1)

Transcription factor: Elp3 (elongator acetyltransferase complex subunit 3)
